GO term: [heparan sulfate]-glucosamine 3-sulfotransferase activity
Species: Drosophila melanogaster
Database: Gene Ontology annotations
Description: Catalysis of the reaction: alpha-D-glucosaminyl-[heparan sulfate](n) + 3'-phosphoadenylyl sulfate = 3-sulfo-alpha-D-glucosaminyl-[heparan sulfate](n) + adenosine 3',5'-bisphosphate + H+.
Identifier: GO:0008467
Parent terms: is a heparan sulfate sulfotransferase activity
Aspect: molecular function
Evidence codes: IBA biological aspect of ancestor; IDA direct assay; IEA electronic annotation; ISS sequence or structural similarity

Genes annotated directly (2):
- Hs3st-A (Heparan sulfate 3-O sulfotransferase-A): enables, IEA; ISS; IBA
- Hs3st-B (Heparan sulfate 3-O sulfotransferase-B): enables, IDA PMID:15452147; IEA; IBA
